# anterior commissure morphogenesis

Organism: Homo sapiens
Source: miEAA, miRPathDB GO Biological process mature

microRNAs (3):
- hsa-miR-624-3p
- hsa-miR-561-5p
- hsa-miR-6810-3p
